primary methylamine oxidase activity
Danio rerio, Gene Ontology annotations

Catalysis of the reaction: a primary methyl amine + H2O + O2 = an aldehyde + H2O2 + NH4+.

Identifier: GO:0008131
Synonyms: primary-amine:oxygen oxidoreductase (deaminating) activity
Parent terms: is a monoamine oxidase activity
Child terms with annotated genes: L-amino-acid oxidase activity (1); D-amino-acid oxidase activity (1)
Aspect: molecular function
Evidence codes: IBA biological aspect of ancestor; IDA direct assay; IEA electronic annotation

Genes annotated directly (4):
- maoa (monoamine oxidase a): enables, IDA PMID:15621520; IDA PMID:16917825; IDA PMID:21354322; IEA; 1 more
- aoc2 (amine oxidase copper containing 2): enables, IEA; IBA
- si:ch211-127i16.2 (si:ch211-127i16.2): enables, IEA
- paox1 (polyamine oxidase (exo-N4-amino) 1): enables, IEA

Further genes annotated to more specific terms (2):
- ddo (D-aspartate oxidase)
- il4i1 (interleukin 4 induced 1)
